Cell type: Rheaume et al.Nat Commun.18, Retina
Species: Mus musculus
Database: CellMarker 2.0
Cell Ontology: CL:0000740
Papers: Single cell transcriptome profiling of retinal ganglion cells identifies cellular subtypes. Nature communications 2018 (PMID 30018341)
Tissue: Retina
Condition: normal

Marker genes (9):
- Postn (periostin, osteoblast specific factor): single-cell sequencing (PMID 30018341)
- Hmcn1 (hemicentin 1): single-cell sequencing (PMID 30018341)
- Snx31 (sorting nexin 31): single-cell sequencing (PMID 30018341)
- Cd9 (CD9 antigen): single-cell sequencing (PMID 30018341)
- Mfng (MFNG O-fucosylpeptide 3-beta-N-acetylglucosaminyltransferase): single-cell sequencing (PMID 30018341)
- Rrad (Ras-related associated with diabetes): single-cell sequencing (PMID 30018341)
- Adam7 (a disintegrin and metallopeptidase domain 7): single-cell sequencing (PMID 30018341)
- Prdm16 (PR domain containing 16): single-cell sequencing (PMID 30018341)
- Pabpc1l (poly(A) binding protein, cytoplasmic 1-like): single-cell sequencing (PMID 30018341)
